Therapeutic Target Database, clinical trial target

Drugs by highest clinical status
Investigative: GSK-650394 (inhibitor); CGP-57380 (inhibitor); KN-62 (inhibitor); CI-1040 (inhibitor); 4,5,6,7-tetrabromo-1H-benzo[d][1,2,3]triazole (inhibitor); Bisindolylmaleimide-I (inhibitor); RO-316233 (inhibitor)

Function: Plays an important role in cellular stress response. Contributes to regulation of renal Na(+) retention, renal K(+) elimination, salt appetite, gastric acid secretion, intestinal Na(+)/H(+) exchange and nutrient transport, insulin-dependent salt sensitivity of blood pressure, salt sensitivity of peripheral glucose uptake, cardiac repolarization and memory consolidation. Up-regulates Na(+) channels: SCNN1A/ENAC, SCN5A and ASIC1/ACCN2, K(+) channels: KCNJ1/ROMK1, KCNA1-5, KCNQ1-5 and KCNE1, epithelial Ca(2+) channels: TRPV5 and TRPV6, chloride channels: BSND, CLCN2 and CFTR, glutamate transporters: SLC1A3/EAAT1, SLC1A2 /EAAT2, SLC1A1/EAAT3, SLC1A6/EAAT4 and SLC1A7/EAAT5, amino acid transporters: SLC1A5/ASCT2, SLC38A1/SN1 and SLC6A19, creatine transporter: SLC6A8, Na(+)/dicarboxylate cotransporter: SLC13A2/NADC1, Na(+)-dependent phosphate cotransporter: SLC34A2/NAPI-2B, glutamate receptor: GRIK2/GLUR6. Up-regulates carriers: SLC9A3/NHE3, SLC12A1/NKCC2, SLC12A3/NCC, SLC5A3/SMIT, SLC2A1/GLUT1, SLC5A1/SGLT1 and SLC15A2/PEPT2. Regulates enzymes: GSK3A/B, PMM2 and Na(+)/K(+) ATPase, and transcription factors: CTNNB1 and nuclear factor NF-kappa-B. Stimulates sodium transport into epithelial cells by enhancing the stability and expression of SCNN1A/ENAC. This is achieved by phosphorylating the NEDD4L ubiquitin E3 ligase, promoting its interaction with 14-3-3 proteins, thereby preventing it from binding to SCNN1A/ENAC and targeting it for degradation. Regulates store-operated Ca(+2) entry (SOCE) by stimulating ORAI1 and STIM1. Regulates KCNJ1/ROMK1 directly via its phosphorylation or indirectly via increased interaction with SLC9A3R2/NHERF2. Phosphorylates MDM2 and activates MDM2-dependent ubiquitination of p53/TP53. Phosphorylates MAPT/TAU and mediates microtubule depolymerization and neurite formation in hippocampal neurons. Phosphorylates SLC2A4/GLUT4 and up-regulates its activity. Phosphorylates APBB1/FE65 and promotes its localization to the nucleus. Phosphorylates MAPK1/ERK2 and activates it by enhancing its interaction with MAP2K1/MEK1 and MAP2K2/MEK2. Phosphorylates FBXW7 and plays an inhibitory role in the NOTCH1 signaling. Phosphorylates FOXO1 resulting in its relocalization from the nucleus to the cytoplasm. Phosphorylates FOXO3, promoting its exit from the nucleus and interference with FOXO3-dependent transcription. Phosphorylates BRAF and MAP3K3/MEKK3 and inhibits their activity. Phosphorylates SLC9A3/NHE3 in response to dexamethasone, resulting in its activation and increased localization at the cell membrane. Phosphorylates CREB1. Necessary for vascular remodeling during angiogenesis. Sustained high levels and activity may contribute to conditions such as hypertension and diabetic nephropathy. Isoform 2 exhibited a greater effect on cell plasma membrane expression of SCNN1A/ENAC and Na(+) transport than isoform 1. Serine/threonine-protein kinase which is involved in the regulation of a wide variety of ion channels, membrane transporters, cellular enzymes, transcription factors, neuronal excitability, cell growth, proliferation, survival, migration and apoptosis.
EC number: EC 2.7.11.1
Class: Kinase
Synonyms: Serum/glucocorticoid-regulated kinase 1; SGK1
Gene: SGK1
Target: Serine/threonine-protein kinase Sgk1 (SGK1)
